Organism: Homo sapiens
Source: Harmonizome dataset CTD Gene-Disease Associations
Set type: disease
Association: gene-disease associations by manual literature curation
Measurement: association by literature curation

Genes (1303):
HES1, NOTCH1, NOTCH2, NOTCH3, FAT1, CTSK, CTSB, CHI3L1, IL1B, LZTR1, CSTA, APC, H3-3A, RECK, MET, H3C2, MMP9, MMP2, CTNND2, TGM2, CSTB, VEGFA, FN1, PTK2, MGMT,
MDM4, BCHE, CXCL8, TNFSF10, PML, GDNF, HIF1A, NCOR1, TES, WT1, SEPTIN14, EGFR, JAG2, JAG1, IFNA2, NDRG1, PRKN, CDK6, IL2, BMI1, RUNX3, EGF, PROM1, GSTT1, MYC,
DUSP6, HEY1, PIM1, AKT1, CASP3, RELA, TP53, BCL2, BAX, BIRC5, CASP7, NFKB1, CDKN1A, CASP9, MAPK3, BCL2L1, MAPK1, CCND1, XIAP, NFKBIA, ABCC1, CFLAR, PTGS2, MAP2K1, CASP8,
TNF, RB1, ABCB1, FGF2, PARP1, CYP3A4, IL6, JUN, SOD2, ABCC2, H2AX, CTNNB1, CYCS, PCNA, ERBB2, FOS, DDIT3, TOP2A, GDF15, MCL1, MAPK14, BAK1, GADD45A, TGFB1, SERPINB2,
HSPA5, CCNB1, COL1A1, RPS6KB1, BIRC2, CLU, PRKCD, FASLG, PLAU, GSTP1, CDKN1B, MTOR, HGF, GSK3B, BID, ATM, CAV1, PMAIP1, SPP1, BAD, NQO1, EGR1, FAS, TERT, CDK2,
TNFRSF10B, BCL2L11, MAPK8, CEBPB, IRS1, CCL2, IGF1, NFE2L2, CYP1A1, ABCG2, CDK1, SAT1, IFNG, HMOX1, CAT, CHEK1, NOS2, CCNA2, PPARG, CFTR, GSR, EPO, THBS1, VIM, ATF3,
TGFA, DUSP1, MAP1LC3B, ASS1, MDM2, INSIG1, ALB, CYP1A2, TNFRSF1A, PRKCA, NOS3, SGK1, CCNE1, F3, SERPINE1, SPARC, MAPK9, CDKN2A, TCF7L2, MMP1, BRCA2, IL1A, IL18, VLDLR, TIMP2,
RAD51, FHL1, CSF2, NR3C1, APAF1, BBC3, AIFM1, CYP2C9, VCAM1, ITPR1, TYMS, GFRA1, CCNB2, TPD52L1, IGFBP3, HSPB1, BIRC3, EDNRB, CHEK2, IL10, BRCA1, F2R, EIF4EBP1, ICAM1, AKT2,
STAT3, IGFBP4, ERBB3, CXCR4, IL1R1, E2F1, CCN2, MALAT1, SP1, ATF4, G6PD, TFPI2, ABCC3, CEBPD, MPO, CD44, GJA1, DDIT4, RFC3, AKR1C3, CASP6, COL1A2, CDC20, TNFRSF10A, SOD1,
CHUK, ENPP2, KLF4, CDK4, CEBPA, IER3, KAT2B, HSPA1A, RAF1, IGF2, ESR1, CITED2, CCND3, NRP1, SIRT1, MSMO1, POR, AURKA, MMP16, PHLDA1, TCF4, PTGS1, MBP, INHBA, EPCAM,
SLC16A1, AHR, CYP1B1, NGF, NME1, MKI67, SLC2A1, IKBKB, BMP4, MDK, FDFT1, TCIM, IL12A, GAPDH, ABCC5, GADD45G, ABL1, BCL2A1, DKK1, CREBBP, PPARD, SELP, PPARA, LGALS3, XDH,
HBEGF, UGT1A1, IGF1R, IL6ST, UCP2, HRAS, TGFBR2, BNIP3, MAP2K6, PLA2G4A, TNFSF11, SLC7A5, SLC5A5, MAP2K4, GPX1, PLD1, TIMP3, ITGA2, ALDH1A1, ODC1, NR1I2, TFPI, EEF1A2, PKP2, RARA,
GFAP, COL6A1, CDKN3, CXCL5, GCLC, CDH1, GADD45B, MAP2K2, HDAC1, CKB, MT2A, BECN1, HMGB2, ANGPTL4, TMT1A, MIR10A, ITGAM, TXNIP, ABCA1, ALDOA, AKAP12, NR1H3, COL3A1, PRDX6, GPX3,
EDN1, CYP2B6, TYMP, AOX1, SORBS1, FBN1, TXNRD1, EPHX1, MMP14, NEDD9, TAGLN, ALAS1, CASP4, JUNB, KLK3, TFF1, EIF2A, CYP11A1, PLAUR, FANCD2, CTSL, AGT, PLAT, SULT1A1, PTEN,
WEE1, EPOR, DST, BTG2, APOE, TLR4, SLC2A2, PECAM1, STAT1, CSRP3, ID2, IGFBP5, BDNF, CD9, RARB, LHX2, IGFBP7, TFRC, JUND, CREB1, SKP2, CD59, CTSD, CASP2, SQSTM1,
KIT, PPARGC1A, MYLK, TUBB, APP, CXCL12, CYP2E1, NUSAP1, STAR, TNFAIP3, LDHA, SNAI2, H2BC5, VDAC1, CDC25C, CDC42, CASP1, PRKCB, STMN1, PSAT1, CDKN2C, STC1, IFI6, DCN, CPE,
HMGA2, TH, ABCC4, ANXA2, FABP5, CXCL2, CYBB, ANXA5, NR4A1, TIMP1, SRPX, SCD, NPPB, SLC22A5, TNC, CCNG2, KEAP1, PRKCI, KLF9, HSF1, GHR, NR2F2, MAP2K3, SERPINE2, MIR21,
HPRT1, DIABLO, PLK2, ALDH1A3, OSBPL10, RRM2, CYP24A1, DNMT1, CCN1, SOCS1, TFAP2C, RRAS, BTG1, BHLHE40, GSN, UGT1A9, SRC, G0S2, FOXO1, TSC22D3, BCR, NPR1, PPP1R15A, IL1RN, HSPA1B,
NBL1, B2M, HNRNPA1, PAPPA, STK17B, SOCS3, IL12B, PTX3, EIF2AK3, AREG, TFAP2A, CRYAB, ITGA5, SLC31A1, NES, ACSL3, MMP13, CDKN1C, FANCI, DDIT4L, ITM2A, PTTG1, CCND2, HMGB1, RBP4,
DBF4, ALOX12, ERBB4, COL18A1, SFN, LCN2, NCKAP1, CASP12, DCT, QSOX1, ELAVL1, TP63, MSH6, GSTM1, ABCB4, TPM1, CHAC1, MYB, SLC1A3, SLC4A1, TOP2B, UGT1A6, SP4, FSTL1, CD14,
RELB, FBXO32, EGR2, IRF1, SMAD7, LMNB1, MMP3, EDNRA, TP53INP1, LAMC1, BGN, PLA2G2A, STC2, CES2, FOSL1, MT1X, RPS6, CAPN2, CYP19A1, TMPO, AKR1C1, GJB2, NELL2, RRM2B, FOXA1,
CXCL1, EP300, GAS6, DUSP5, CD24, PPIF, ARG1, OLFML3, RPS6KA1, TIA1, FASN, LPL, RGS2, RUNX2, ATG5, PRKCE, TMC6, GRB10, ACKR3, TRAF2, PLK4, NQO2, ELF3, ITGB1, CXCL10,
TNFRSF11B, GSTO1, SLC30A1, HADH, SMAD3, NOS1, BUB1, ECH1, MCM4, PMP22, RAD54B, KIF3A, REV3L, DRAM1, PDK1, CD38, MYD88, MSH2, ADM, ARNT, ACTA2, TFF3, JAK1, RXRA, KDR,
ITGB3, CALB1, PAWR, LRIG1, SHH, MCM5, TNFRSF19, ACACA, APOB, BUB1B, CCNG1, DFFA, TPI1, FADD, CDKN2B, PLA2G1B, SCN8A, BCAT2, G2E3, PLPP2, PDLIM5, MYOG, PLK1, UNG, PSAP,
GPER1, ATR, CDC25B, BMAL1, SLC25A4, SERPINB1, NMT2, ANK2, FRMD4A, ZFP36L1, CYP3A5, BCL3, ALAS2, PLP1, MBNL1, LIF, GAD1, IL4, TGFB2, VAT1L, F2RL1, MAPK10, THY1, GPC6, PLIN2,
SLC6A12, NUDT4, MAOA, VDR, CDC6, LYN, S100A11, COL6A3, CD36, MGP, PHLDA2, KLHL24, SPTAN1, KCTD12, DLK1, UGT1A8, LGALS1, UBE2C, MCM2, BIK, VASP, LMNA, DPYD, IL15, FHL2,
PPP1R3C, REL, TTK, EIF2S1, ENO1, ITGAV, HSPA4L, SDC2, EZH2, VCAN, MIR363, LIMA1, CLGN, GATA1, CSGALNACT1, GOT1, MIR20B, PGK1, CBR1, DUSP4, DKK3, RHOB, TSC22D1, PCOLCE, NKX3-1,
CYB5A, SYP, ZEB1, SLC2A5, FGFR1, SLC2A3, ESR2, ST7, MFNG, TAP1, PPP3CA, SLC27A2, FLT1, NT5E, MCM7, CLDN4, RGCC, ADAM9, IDO1, SEMA3C, CPT1A, AQP3, GNAS, FKBP5, LBP,
ASPM, FANCG, SKAP2, FZD1, TRAF4, COTL1, PERP, CCPG1, RBBP8, ARF1, DLC1, TF, PIR, DMD, PRC1, DHRS3, KITLG, MAF, AMFR, SULT1A2, TRIM38, FOXO3, FGF7, MAD2L1, BIN1,
ACAT2, TGFBR3, COL7A1, GLI1, GPSM2, FKBP4, RHOU, LGALS8, ACE, FABP4, SQLE, ERRFI1, PRDX2, SLC3A2, PPIB, DSP, DSC2, E2F3, UBC, HMMR, IFIT1, PRNP, ELK1, EFNA1, CRIP2,
CASP10, HTRA2, HSP90AA1, FBP1, QKI, ABCC6, GPR37, IFI30, NAB2, CP, CFB, PIK3R1, PDGFRB, STAT5B, EMP1, DDB2, AGR2, MAP3K1, CENPF, BCAR3, COL4A2, BCL10, FAM110B, PCBD1, NFKBIB,
HK2, KLF5, MMP7, UCP1, ADAMTS1, SOX9, TOP1, TRIM2, CS, SRGN, EMP3, ARL6IP5, F2, MME, UGT1A7, GRIN1, NDUFA1, PHLDB2, TP53I3, RAD51C, PTHLH, ACAA2, DNMT3B, ALDOC, CYP17A1,
GLUL, SLC20A1, PKM, S100A8, CA2, KMT2A, BLM, MT1A, MIR22HG, MPZL2, UCHL5, PPP2R5A, CCL3, SERPINB5, BAMBI, NR1D1, COL4A1, MIR128-1, SOCS2, GATA3, EPHX2, TGFBR1, MIR23A, CLDN1, CYBA,
ID3, BCL2L2, ACOX2, PNRC1, SOX2, KANK1, LFNG, FAABTP, NAIP, RAC1, KNG1, RBP1, FGFR3, LDLR, JAK2, HMGCR, ASPH, CAMK2A, MLPH, PLEKHA5, IDS, SOCS5, FRK, SCNN1A, UCHL1,
CX3CL1, GASK1B, XRCC3, RGS5, GLO1, AK2, GSTM2, SOX17, H1-0, PRDX1, SLC7A11, MIR17, MIR206, ID1, MTUS1, ENO2, HSD17B1, FST, ATP5ME, BORA, EIF4G3, PTPRN2, AHCYL1, KRT19, FSHB,
NR2F1, CCKBR, GTSE1, KRT8, MGLL, CKAP2, AP1S2, NMU, SLC16A3, NEAT1, MN1, ADAMTS4, MLLT3, TMEM97, IL7, KDM4B, HSPA8, ZNF385B, SFRP2, ANXA3, TRAF1, ACTG2, CDC37, CRKL, RBM24,
CCAR1, ATP1A1, TGFB3, MCAM, NCOA3, SULF2, HHEX, SLC2A4, IGFBP2, EFNB2, ANGPT1, PTCH1, GSTA5, CIDEA, S100A4, ME1, PLD3, FOXJ1, HSP90B1, UGT1A10, CYP2C19, SMAGP, ALDH1B1, ACADVL, TNFSF9,
SLC39A8, C1QA, ADD3, SLC1A2, ELOVL6, PELO, MFN1, FRMD4B, CDCA7L, STAT6, COL5A1, ORM1, ERCC1, NCF1, NUPR1, SNCA, NFAT5, TPX2, UCP3, CDC42EP3, XRCC4, RHOBTB3, CDC27, OCLN, SLIT1,
HLA-F, COL9A1, CUZD1, ZNF165, HBP1, CXCL14, AKR1B1, XBP1, AKR1C2, CCN4, TUFM, PITPNC1, ALDH3A2, CTBP2, ARL4C, CHD2, NAMPT, SLPI, MYBL2, DHFR2, MCM6, ATP7A, XRCC5, PLOD2, SREBF2,
EIF5A, ARHGDIA, MAPT, HMGCS1, GSTM3, SLC40A1, BCL2L12, FANCC, DEK, KCNH2, ABCA5, POLQ, PSD3, ZNF148, KAT5, KCNMA1, MMP10, TUBB6, MCM10, NFIB, LEP, TYR, INSR, YWHAE, PPIA,
HMGN2, GALM, HMGN3, GPR137B, PAK3, AURKB, SCARB1, ECI1, ITGB2, GCH1, PRLR, FREM1, ARHGAP19, GOLGA8A, EPB41L1, ZIC2, SORBS2, VSNL1, TMEM158, CENPU, ATP1A3, TIPIN, ETS2, WNT5A, LAMC2,
EGR3, HMGCS2, PDIA3, SLC22A8, WNT4, SLC1A5, HOPX, FZD5, ARID5B, MERTK, SLC22A6, BMP2, RGS16, CANX, POU5F1, CKM, MIR150, FAM171A1, PTPMT1, DEFA1, MIR214, IGDCC4, CDK8, RASL11B, PRKD1,
ARRDC2, CD151, SLC15A2, TNFRSF11A, MTHFD2, IL6R, CYP7A1, NRIP1, PDK4, GLS, ELOVL3, EHMT2, PDGFC, LTBR, ETV4, CSE1L, PTPRG, L1CAM, PPM1A, TJP1, LOX, NR0B2, POLR3G, GLOD4, ICAM3,
KPNA2, NLRP12, KIF23, ISG15, SFPQ, ZMYM6, RFLNB, CLTRN, G6PC1, MIF, TRIB2, LMO7, SULF1, GULP1, ATP2A1, DPYSL3, SELL, BMP7, ACP5, PBK, CCNF, SESN1, UBE2L6, DFFB, SCPEP1,
HPCAL1, NFE2L1, IL17RB, FOXF2, SPATA18, ELF4, CRYBG1, HSPA12A, GSTA4, NFKB2, PRKDC, NEFM, CFL1, MIR760, MIR378A, PRIM2, EMP2, HDAC3, HDAC4, CTTN, CACYBP, RAD23A, MYO5A, DGAT2, SDC4,
CALR, PREX1, KCNQ4, RIPK2, PMEPA1, MICB, ATP2A2, RAB2A, FMN2, PKDCC, DDX17, PFKFB3, PRKCZ, OGG1, GCLM, TNFRSF25, TWIST1, ITGA3, TGFB1I1, GREM1, GPRC5A, DHRS2, ARPC1B, PTPRK, CLDN7,
PLCB1, PSMC3IP, TNNC1, CYP2D6, XRCC1, MOK, FYN, SYNPO2, EXOC4, SPHK1, NDUFA9, MIS18BP1, ZFPM2, VANGL1, ANKH, FAM110C, FERMT1, PRR16, STYX, RIPK1, MKNK2, HSD17B12, DLG1, MAP4K4, SPSB1,
THBS2, HSD17B2, EIF4E, HSD11B2, GOLGA8B, TMEM131L, ECPAS, PLAC1, CDCA7, NPY1R, CD55, SLC22A7, CD68, IFITM3, CDA, ARHGDIB, MT-CO2, DUSP2, APLP2, BASP1, H2BC21, CALCA, TULP3, LMO2, GPNMB,
HSPA2, FBN2, DBN1, ATF1, GSTA3, PTK2B, PPP1R1B, THBD, ACO1, IRS2, CHAF1A, MAP3K6, TAGLN2, RBPMS, KLK2, FTH1, KAZN, TLR2, SLCO4C1, RIPOR2, SESN2, NBN, CTNNA1, GPAT3, COL12A1,
EIF4G1, BSG, H2AC6, RAD23B, PALLD, PLN, HNRNPH1, GRN, DNMT3A, ZNF552, DNASE1L1, MIR342, MIRLET7D, CRH, HDAC9, MMP12, ERN1, NCF2, ELMO1, TNFSF13B, S100B, GLRX2, FNDC5, PTPRD, FAH,
H3-4, F8, PRKAA1, NPM1, LTF, CSF3, SRXN1, INS, PCSK5, RAMP1, GAS1, ANXA1, PDLIM7, ATP6V1A, HSD17B4, MAP3K5, HSPA4, BCL2L14, HCLS1, TMTC1, NETO2, NTN4, ALPK2, PTGES, TMSB4X,
SMC4, OXTR, TPD52, CYP2S1, RAB31, ACO2, PIK3CA, MYH7, ITGB6, SORT1, KIF15, TNFAIP8, IER5, E2F2, GREB1, GINS2, C9orf40, FANCL, NRIP3, MBD4, EPHA7, BUB3, HNRNPC, ARHGAP24, MTA1,
NUAK1, DSTN, YPEL2

Gene set: Glioblastoma
Link: http://ctdbase.org/detail.go?type=disease&acc=MESH:D005909
